Organism: Macaca mulatta
Source: Gene Ontology annotations
Aspect: molecular function
Evidence codes: IBA biological aspect of ancestor; IEA electronic annotation

Genes annotated directly (3):
- SLC22A1 (solute carrier family 22 member 1): enables, IEA
- SLC22A5 (solute carrier family 22 member 5): enables, IEA
- SLC6A14 (solute carrier family 6 member 14): enables, IBA; IEA

GO term: (R)-carnitine transmembrane transporter activity
Enables the transfer of (R)-carnitine from one side of a membrane to the other.
Identifier: GO:1901235
Parent terms: is a carnitine transmembrane transporter activity
